Janus kinase 3 (JAK-3)
Therapeutic Target Database, successful target

Gene: JAK3
Synonyms: Tyrosine-protein kinase JAK3; Leukocyte janus kinase; L-JAK
Class: Kinase
EC number: EC 2.7.10.2
Function: Mediates essential signaling events in both innate and adaptive immunity and plays a crucial role in hematopoiesis during T-cells development. In the cytoplasm, plays a pivotal role in signal transduction via its association with type I receptors sharing the common subunit gamma such as IL2R, IL4R, IL7R, IL9R, IL15R and IL21R. Following ligand binding to cell surface receptors, phosphorylates specific tyrosine residues on the cytoplasmic tails of the receptor, creating docking sites for STATs proteins. Subsequently, phosphorylates the STATs proteins once they are recruited to the receptor. Phosphorylated STATs then form homodimer or heterodimers and translocate to the nucleus to activate gene transcription. For example, upon IL2R activation by IL2, JAK1 and JAK3 molecules bind to IL2R beta (IL2RB) and gamma chain (IL2RG) subunits inducing the tyrosine phosphorylation of both receptor subunits on their cytoplasmic domain. Then, STAT5A AND STAT5B are recruited, phosphorylated and activated by JAK1 and JAK3. Once activated, dimerized STAT5 translocates to the nucleus and promotes the transcription of specific target genes in a cytokine-specific fashion. Non-receptor tyrosine kinase involved in various processes such as cell growth, development, or differentiation.

Drugs by highest clinical status
Approved: Ritlecitinib (inhibitor); Tofacitinib (modulator); Pacritinib; Abrocitinib
Phase 3: ASP-015K (inhibitor)
Phase 2/3: VX-509 (inhibitor)
Phase 2: ATI-501; ATI-502; TD-8236; Cerdulatinib (inhibitor)
Phase 1/2: ALXN2075
Phase 1: SNA-125 (inhibitor); KN-002; AZD4604; PF-07295324; GDC-0214
Patented: Pyrazolopyridine derivative 2 (inhibitor); PMID27774822-Compound-Figure6Example3 (inhibitor); Pyrrolo-pyrazine derivative 1 (inhibitor); Pyrrolo-pyrazine derivative 2 (inhibitor); Tricyclic compound 2 (inhibitor); Benzimidazole derivative 5 (inhibitor); PMID27774824-Compound-Figure5Example13 (inhibitor); Pyrazolopyridine derivative 1 (inhibitor); PMID27774822-Compound-Figure2Example4-3 (inhibitor); PMID27774822-Compound-Figure6Example2 (inhibitor); PMID27774824-Compound-Figure12Example61 (inhibitor); Imidazopyridazine derivative 2 (inhibitor); PMID27774824-Compound-Figure3Example7 (inhibitor); Pyrazolopyridine derivative 6 (inhibitor); Tricyclic heterocycle derivative 2 (inhibitor); Imidazopyridazine derivative 1 (inhibitor); PMID27774822-Compound-Figure8Example5 (inhibitor); Pyrazolopyridine derivative 7 (inhibitor); PMID27774822-Compound-Figure2Example1-1left (inhibitor); PMID27774822-Compound-Figure2Example1-1right (inhibitor); Pyrrolo-pyrazine derivative 3 (inhibitor); PMID27774824-Compound-Figure12Example1 (inhibitor); Imidazopyridine derivative 4 (inhibitor); PMID27774824-Compound-Figure12Example10 (inhibitor); PMID27774822-Compound-Figure10Example19 (inhibitor); Pyrrolo-pyrazine derivative 4 (inhibitor); Ruxolitinib derivative 2 (inhibitor); 1,2,4-triazolo[1,5a]pyridine derivative 1 (inhibitor); Five-and-six-membered heterocyclic compound 1 (inhibitor); Pyrazolopyridine derivative 4 (inhibitor); Pyrrole six-membered heteroaryl ring derivative 1 (inhibitor); PMID27774824-Compound-Figure2Example4 (inhibitor); Tricyclic compound 1 (inhibitor); Isoxazole derivative 1 (inhibitor); PMID27774822-Compound-Figure10Example1 (inhibitor); PMID27774822-Compound-Figure1Example20 (inhibitor); Isoxazole derivative 2 (inhibitor); Pyrrolo-pyridine derivative 3 (inhibitor); N-methylmethanesulfonamide derivative 1 (inhibitor); N-(cyanomethyl)-4-(2-(phenylamino)pyrimidin-4-yl)benzamide derivative 1 (inhibitor); Benzimidazole derivative 7 (inhibitor); Bis-aminopyrimidine derivative 1 (inhibitor); Pyrazolopyridine derivative 3 (inhibitor); Tricyclic pyrrolopyridine compound 1 (inhibitor); Aminooxazole carboxamide derivative 1 (inhibitor); Pyrrolo[2,3-d]pyrimidine derivative 6 (inhibitor); PMID27774824-Compound-Figure6Example12 (inhibitor); Pyrrolo[2,3-d]pyrimidine derivative 8 (inhibitor); Bis-aminopyrimidine derivative 2 (inhibitor); Tricyclic compound 11 (inhibitor); Tricyclic heterocycle derivative 5 (inhibitor); PMID27774822-Compound-Figure11Example5 (inhibitor); Bis-aminopyrimidine derivative 3 (inhibitor); Bis-aminopyrimidine derivative 4 (inhibitor); PMID27774824-Compound-Figure3Example18 (inhibitor); Pyrrolo[2,3-d]pyrimidine derivative 7 (inhibitor); Pyrimidopyridazinone derivative 2 (inhibitor); Tricyclic heterocycle derivative 1 (inhibitor); Imidazo[4,5-c]pyridine derivative 1 (inhibitor); PMID27774824-Compound-Figure9Example2up (inhibitor)
Patented: PMID27774824-Compound-Figure9Example2down (inhibitor); Aminotriazolopyridine derivative 1 (inhibitor); Imidazo[4,5-c]pyridine derivative 2 (inhibitor); PMID27774824-Compound-Figure11Example1up (inhibitor); Pyrazolo[4,3-c]pyridine derivative 2 (inhibitor)
Terminated: R348 (inhibitor); PNU156804 (inhibitor); AG490 (inhibitor)
Investigative: VX-467 (inhibitor); AD-412 (inhibitor); NC1153 (inhibitor); PF-956980 (inhibitor); Atropisomer 1 (inhibitor); ZM-39923 (inhibitor); CMP-6 (inhibitor); PMID24359159C19a (inhibitor); 6-o-tolylquinazolin-2-amine (inhibitor); WHI-P154 (inhibitor); PMID21493067C1d (inhibitor); PMID15546730C2 (inhibitor)
